Organism: Mus musculus
Source: miEAA, GO Annotations indirect mature

microRNAs (9):
- mmu-miR-466k
- mmu-miR-466l-5p
- mmu-miR-697
- mmu-miR-466f
- mmu-miR-181a-5p
- mmu-miR-24-3p
- mmu-miR-875-3p
- mmu-miR-466d-5p
- mmu-miR-466i-5p

microRNA set: acetate metabolic process (GO:0006083)
